Organism: Homo sapiens
Source: ChIP-Atlas target genes
Method: ChIP-seq peaks within 1 kb of the transcription start site, averaged over public experiments; at most 1,000 genes are listed

Genes ranked by mean peak score (1000):
MTRNR2L8, MTRNR2L2, H3C2, RGPD2, RGPD1, NPAS4, IQSEC3, XKR7, EEF1A1, INSM2, RAB37, HTR5A, MTRNR2L9, CELSR3, CHGB, RANBP3, CPLX2, BARHL1, L1CAM, GLRA1, SNAP25, MED23, ABCC6, LHFPL5, NTSR2,
TRIP4, MAPK8IP2, RFC1, SCFD1, GCFC2, DTD2, OGDHL, CCDC92B, NUF2, KATNA1, KDM3A, SLC7A6OS, PRMT7, NME1-NME2, NME1, LRRC59, AHCY, UNC80, WDR36, LEMD3, MTRNR2L10, KANSL3, HECTD1, CHRNB2, HES3,
SRRM3, RBM28, IKZF3, PEX3, ADAT2, VGF, RABGGTA, STX16, DDX1, AATF, SCRT2, MMP24, H4C12, NOC3L, KCNK12, VTA1, NMBR, TIGD1, EIF4E2, MTF2, GTF3C3, NPPB, PMS2, AIMP2, NHLRC1,
MARCHF4, NDUFAF5, ITGB3BP, ESF1, EFCAB7, CDK5RAP1, MFF, DCP1A, FAM227B, DTWD1, EPHA10, GDAP1L1, USPL1, HMGB1, HEMK2, MTERF1, UBE2Q1, PUM2, PTPRS, MOB4, WTAP, SOD2, DNAJC6, ANKAR, DDX19A,
STMN3, EIF4A3, CEP295, CERS6, SF3A3, GTF2H2C_2, GTF2H2C, HEATR5A, WDR35, PTDSS1, MTERF3, CASC3, ZNF337, CCDC138, FRA10AC1, CMTR2, COMMD1, CCT4, RMND5A, POLR2C, SEZ6, PSMF1, RTF2, MRPL44, PGRMC2,
PNPT1, PLEKHM3, TEFM, HPCA, ANK1, STX18, FANCL, CDIP1, ABCA3, FANCD2, GRM1, SRSF11, E2F6, VWC2L, SLC12A5, EXOSC6, CCDC88A, PET117, KAT14, SIK2, CHRM4, SCAND1, INTS12, GSTCD, IFT56,
ROMO1, NFS1, TMEM14B, KIAA1958, HSDL2-AS1, DDX18, TACO1, GTF2H2, POLR2J3, GTF2H3, EIF2B1, IPO4, TTPAL, SNRPB2, SCRT1, SLC44A1, MRPL21, IGHMBP2, TMEM242, NCOA5, CHGA, ANKRD36C, RRN3, SEC23A, GOT2,
RAD54L2, PIK3R3, SAR1B, NDUFAB1, NBPF1, HBQ1, MTIF2, GMCL1, CCNL1, CAMLG, ATIC, RSPH3, NSFL1C, IARS1, TRMT6, MCM8, G6PC3, CWC25, AAR2, TMX3, CCDC102B, LUC7L, COMMD2, PDE1C, ARL6IP1,
XYLB, RBM18, MRRF, MRPS31, RNF130, OPA1, ANKRD36, EFCAB13, SCGN, CRLS1, FITM2, PTPRN, NOL11, PHF1, NABP1, SNF8, LRRC40, SVOP, SRP68, PKP4, SYN1, TTLL4, RBM45, ZKSCAN8, SMIM26,
SLC35A3, NEURL2, CTSA, CSTF1, AURKA, DYNLT2, ERMARD, LTV1, BMS1, STAT3, RAB5IF, NUP54, TRMT61B, STK4, MRM3, GLOD4, FAM177A1, DDX46, ZSWIM7, TTC19, PARL, IRF9, ENO1, TPH2, NOL7,
GORASP2, LDAH, ACYP2, SNRPB, SLC35F5, MIA2, AGPS, ZSCAN26, DPY19L4, PPIL4, CFL2, CLK1, EVI5, FAM162A, MIX23, GPN1, CCDC121, ENOSF1, PPP1R3C, SECISBP2L, TMEM230, PCNA, RANBP2, KCTD18, BIRC6,
NET1, UGGT1, COG7, WDR11, TSPAN10, SNRPD1, ODC1, NPLOC4, MIPOL1, ZMPSTE24, LRRC37A3, DUS2, DDX28, ALKBH2, WDR70, THOC3, SPOP, TBC1D13, WASHC2C, MDP1, DCAF10, BUD13, AARS2, USP42, MRPL40,
HIRA, GAGE2C, GAGE2B, GAGE2A, TTC4, XPO5, POLH, FMNL3, RPL31, STK25, RAD50, POLE4, NOB1, DIABLO, GOSR1, EPM2A, COPS7B, SPRYD4, CSNK2A3, OXSM, NGLY1, COPS8, USP4, TATDN3, NSL1,
TINF2, TCFL5, NHEJ1, SCNN1G, CUL9, HM13, NDUFS3, KBTBD4, GEMIN2, OGDH, C17orf75, PCBD2, KLF11, WASHC4, NSUN5, TMEM106B, SEC13, HDDC2, FBXO4, CLN5, TSN, TM9SF1, TMEM186, PMM2, COX18,
BPTF, THOC1, SNRNP200, STAT1, MIA3, BRMS1L, AHI1, RWDD1, LAMP1, ERLEC1, ASB3, NDUFA12, IFT38, ZNF721, RBM12, PPP1CB, PIGU, PIGG, CPNE1, SLC25A21, ZNF84, UTP11, LDHA, DHDDS, ATRN,
TOMM5, TMEM181, SNAPC5, LMCD1, ZC3H6, SAAL1, POLR3E, PPP4R3B, ESCO1, EIF2S2, DHRS4L2, PSMD3, PGBD5, TOMM34, EDEM2, G2E3, FOXJ3, NCOA3, MXD1, HEXA, ZNF292, MTBP, MRPL13, TBCD, METTL9,
LATS1, SRSF6, CCDC107, HDAC2, CTNNBL1, RPL27, ADGRG6, TSFM, WASHC5, NSMCE2, PTP4A2, MBIP, CLTB, CRB1, SRP54, PIGF, DPY30, CRIPT, PHF3, CTNNB1, TDP2, ACOT13, VPS33A, METTL5, C1QBP,
SUPT7L, SLC4A1AP, PMS1, ORMDL1, NAA20, HEATR6, CEP192, SGF29, WDFY1, RGPD8, RGPD5, PSMD9, HPD, CNPY3, ATAD2B, C18orf32, SCAF11, GFPT1, CNTRL, C5, ZNF843, ATP5MC2, RGPD6, NAT10, TSEN15,
TCAIM, EEF2K, ZNF23, POMZP3, EIF2B3, ACAD9, MYO1B, MTX2, SLC9B1, SLC30A6, NUDT4, MAN1A1, COPB1, ASCC3, SLC25A13, SLC24A1, INTS14, GCA, IDH3B, ZSCAN30, SEC24A, RRP1B, MANBAL, HSF2BP, RPS7,
ZNG1B, USP30, CRNKL1, CFAP61, TUBGCP3, EPRS1, DNAH14, RBL1, RIMOC1, ZFR, VCPKMT, RIF1, NOP14, GRK4, YARS1, WFDC3, S100PBP, RABL2B, MARCHF7, DNTTIP1, CPQ, WDR45B, NID1, NCBP3, MED31,
HSPE1-MOB4, HSPE1, HSPD1, CCDC83, C17orf100, ACIN1, TRIM27, PKIG, NGDN, MFAP3, FAM120B, FAM114A2, GGA2, SEH1L, ALKBH3, TRIM44, ANKEF1, ACSL3, SEC14L1, SNX5, RBBP9, MGME1, C5orf24, UBR4, ZSCAN16,
SURF6, CDC73, YJU2, NDUFS7, GOPC, ZSCAN25, ZNF391, SUPT3H, BICDL1, AP3S2, MRPL3, CRH, TAMM41, SST, HDAC4, CHD8, SNRPE, PPP2CB, PAFAH2, BIRC2, ASNS, VARS2, RARS1, PCNX4, IMPDH2,
GINS1, BBS5, ATP5F1E, TMEM41A, KRI1, GARS1, HS3ST2, PRKDC, MCM4, UFL1, EIF2D, EFTUD2, DNAAF19, TMX4, STMP1, SNX17, PMVK, EIF2B4, UNC50, UBAP2L, TMEM268, MKS1, GATAD2A, EDC4, COA5,
LTAP1, SLC25A10, LRP2BP, ANKRD37, ATG16L1, MRPL39, ZNF783, GPR78, FAM133B, NPRL2, FILIP1L, CYB561D2, THUMPD3, WDR33, USP37, RNASEH1, CNOT9, ARIH1, HINT3, APMAP, SF3B6, PWP1, PSME4, KDM1A, FAM228B,
NSA2, GFM2, HUS1, TRIM37, SCAMP5, NCSTN, FBXO33, COPA, PDE4C, MYH7B, GSS, TMEM14A, TMC7, EAPP, PEX39, ARL8B, PCMTD2, PARG, KIAA1586, ATG7, POLR2D, CCT2, CACYBP, USP40, STEAP1,
SMIM8, CIMIP6, MARCHF8, ZNG1A, ANAPC11, ALYREF, ABCF1, ZNF3, VRK2, SSBP1, RPL37, WASHC1, ANAPC1, TRIM33, H4C11, MMADHC, EBAG9, DIP2B, TRIAP1, TAF3, RDH14, PHF20, MRPS23, DR1, CBFA2T2,
NDUFAF1, LOC112694756, GRIA2, ZNF451, PRPF6, PMPCB, ZNF609, TMEM169, PECR, HIBCH, CTSH, XRN2, P4HA1, ELP1, DRG2, CHD1L, ABITRAM, NUP107, COPS7A, CCNC, TP53I3, OPRM1, FAAH, EBPL, DNAJC10,
C14orf119, SLCO4C1, PBK, NRL, DCAF11, THUMPD2, SERP1, NAPB, EIF2A, CPNE4, SAYSD1, PLS1, COIL, CRBN, SLC39A3, SIX5, RPS15A, PALB2, EIF3CL, EIF3C, DCTN5, ATR, ZFYVE27, KCTD5, AKAIN1,
ZCCHC3, TOB2, SPAG16, RIOK1, NUS1, MMAA, CAGE1, PRKRA, PJVK, DPP8, CLEC16A, ATP6V1B2, METTL2A, CALM1, USP31, SEC62, PYURF, PIGY, HERC3, ERCC3, DNAJC19, DHRS13, STAG1, RBSN, TPD52L2,
OXA1L, LSM2, ARFGAP3, AGGF1, GOSR2, ARL2BP, AGK, NFE2L2, NCOA4, ACTL6B, RNMT, PSMD12, MIMS1, TTC7A, PLAA, PDRG1, MRPL58, MCFD2, IFT74, VPS36, VAPB, RBM34, NAGK, FBXW2, WDR74,
TRIM26, SEC31A, RPS6, PYGB, PRKN, PACRG, MRPL45, ZC3H15, NECAP2, ZNF219, SRSF2, SCAPER, NFU1, MRS2, MFSD11, CPPED1, C16orf46, RALGAPA1, GEMIN5, EXD1, CHP1, ZGPAT, USP14, TXNDC9, TMEM248,
THNSL1, SLX4IP, SARAF, EIF5B, ARFRP1, TRMU, TNKS2, RBKS, PTGES3, BABAM2, SEC31B, HBS1L, C6orf89, RTTN, FAN1, PREPL, CAMKMT, ZFP1, COQ9, CIAPIN1, SLC3A2, PPA2, ARPC1A, LRRC47, GXYLT1,
GSTA4, TTC33, CISD1, UBA2, TVP23C, PHOSPHO2, KPNB1, H4C15, H4C14, CFAP210, THUMPD1, STAU1, NUP153, DDX27, PSMD7, POLR1H, NR1D1, HNRNPLL, FEM1C, CTR9, TFIP11, PCID2, MTMR2, DNAJC9, CUL4A,
BBS1, ZNF638, SPOPL, MPHOSPH10, MCEE, RNF187, NFAT5, MRTFB, RPF2, ORC5, LONP2, ABCC11, MMUT, DUS1L, CENPQ, NOL10, MAT2A, EPHX2, XTBD1, RMDN2, PCYOX1, MAPK14, GDAP1, INTS2, MCOLN1,
SMARCAL1, MZT1, LRRD1, ITPRID2, EIF3G, DDX56, BORA, ERCC5, ZSCAN12, UNK, SETD9, PIKFYVE, NXF1, ADAM17, TIMM23, SLC25A36, RPL5, ZCCHC7, REX1BD, MTHFD2, MITD1, DCPS, ANKRD34C, AIFM2, SDHAF3,
L3HYPDH, JKAMP, DCP1B, MNAT1, MAPK1IP1L, VPS4A, PSMD6, BPHL, ALG1, ZFYVE9, SCAP, KNOP1, KIF16B, GGT7, TIMCC, OSBPL8, DDX19B, TUBE1, SULT6B1, PRKAR1A, HSPA9, FGFBP3, TSLIG3B, FAM229B, DBI,
CEBPZOS, C2orf76, SRSF7, MOGAT1, LRRFIP2, GPCPD1, DYNC2I1, SCG3, FUS, CDC16, UBE2D3, TIGD6, SHQ1, PSMD14, MORN2, HMGXB3, EXOC2, DHX57, CISD2, NPAT, METTL8, DCAF17, CHEK1, ATM, AIP,
VPS45, TTI1, RPRD1B, OLA1, MRPS5, F5, AARS1, WBP2, TVP23B, TMA16, SDCBP, PELI1, HPS5, GTF2H1, ADCK5, COPS6, NDUFC2-KCTD14, NDUFC2, ATXN2L, MEST, B3GAT3, POLR1B, VPS16, PCED1A, MED13,
H1-4, ZNF593, SLC60A2, HNRNPF, CLTC, C1orf232, NUP214, ERLIN1, COCH, AKAP9, PBRM1, GNL3, EXOSC9, EPB41L4B, CYCS, TMEM222, TRAPPC6B, SSNA1, GPR6, COG2, ANAPC2, TMEM170A, PDXDC1, DEF6, UFSP2,
NMRAL1, HMOX2, CNPPD1, PRMT5, FAM149B1, ECD, DCLRE1B, CEP135, B3GAT2, AP4B1, TAF13, C7orf25, TRMT11, SCAMP1, RPP21, METTL3, ICE2, HINFP, UBFD1, SLC30A5, RFESD, MTCH2, EARS2, RAB10, CKLF-CMTM1

Factor: GLYR1 (glyoxylate reductase 1 homolog)
